Gene set: regulation of dna binding
Species: Homo sapiens
Database: Harmonizome dataset GO Biological Process Annotations 2015
Description: Any process that modulates the frequency, rate or extent of DNA binding. DNA binding is any process in which a gene product interacts selectively with DNA (deoxyribonucleic acid). (Gene Ontology, GO_0051101)
Link: http://amigo.geneontology.org/amigo/term/GO:0051101
Set type: biological process

Genes (80):
- DOT1L (DOT1 like histone lysine methyltransferase)
- ERCC2 (ERCC excision repair 2, TFIIH core complex helicase subunit)
- LHX2 (LIM homeobox 2)
- PPARA (peroxisome proliferator activated receptor alpha)
- TWIST2 (twist family bHLH transcription factor 2)
- HJURP (Holliday junction recognition protein)
- ZNF675 (zinc finger protein 675)
- ZFP90 (ZFP90 zinc finger protein)
- PITX2 (paired like homeodomain 2)
- TNKS (tankyrase)
- SRI (sorcin)
- SOX11 (SRY-box transcription factor 11)
- GATA3 (GATA binding protein 3)
- PARP1 (poly(ADP-ribose) polymerase 1)
- NEUROD1 (neuronal differentiation 1)
- ACD (ACD shelterin complex subunit and telomerase recruitment factor)
- HAND2 (heart and neural crest derivatives expressed 2)
- MAD2L2 (mitotic arrest deficient 2 like 2)
- CEBPG (CCAAT enhancer binding protein gamma)
- EDF1 (endothelial differentiation related factor 1)
- MSX1 (msh homeobox 1)
- JUN (Jun proto-oncogene, AP-1 transcription factor subunit)
- LEF1 (lymphoid enhancer binding factor 1)
- MYOCD (myocardin)
- TRAF6 (TNF receptor associated factor 6)
- SMARCA4 (SWI/SNF related BAF chromatin remodeling complex subunit ATPase 4)
- NFKBIA (NFKB inhibitor alpha)
- ANKRD33 (ankyrin repeat domain 33)
- EGF (epidermal growth factor)
- WFIKKN2 (WAP, follistatin/kazal, immunoglobulin, kunitz and netrin domain containing 2)
- HMGB1 (high mobility group box 1)
- SP100 (SP100 nuclear body protein)
- HMOX1 (heme oxygenase 1)
- PDX1 (pancreatic and duodenal homeobox 1)
- ID1 (inhibitor of DNA binding 1)
- HABP4 (hyaluronan binding protein 4)
- SIN3A (SIN3 transcription regulator family member A)
- PARK7 (Parkinsonism associated deglycase)
- HEY1 (hes related family bHLH transcription factor with YRPW motif 1)
- RSF1 (remodeling and spacing factor 1)
- IRF4 (interferon regulatory factor 4)
- NEK2 (NIMA related kinase 2)
- SUMO1 (small ubiquitin like modifier 1)
- CTNNBIP1 (catenin beta interacting protein 1)
- PLAUR (plasminogen activator, urokinase receptor)
- ZNF462 (zinc finger protein 462)
- HIPK2 (homeodomain interacting protein kinase 2)
- ID2 (inhibitor of DNA binding 2)
- BRD4 (bromodomain containing 4)
- GATA1 (GATA binding protein 1)
- PER2 (period circadian regulator 2)
- HES1 (hes family bHLH transcription factor 1)
- MSX2 (msh homeobox 2)
- HMGA2 (high mobility group AT-hook 2)
- TGFB1 (transforming growth factor beta 1)
- PRKN (parkin RBR E3 ubiquitin protein ligase)
- KDM1A (lysine demethylase 1A)
- JAK2 (Janus kinase 2)
- TWIST1 (twist family bHLH transcription factor 1)
- HMGB2 (high mobility group box 2)
- GZMA (granzyme A)
- IFI16 (interferon gamma inducible protein 16)
- E2F1 (E2F transcription factor 1)
- NME1 (NME/NM23 nucleoside diphosphate kinase 1)
- ITGA2 (integrin subunit alpha 2)
- BCL3 (BCL3 transcription coactivator)
- IGF1 (insulin like growth factor 1)
- MMP9 (matrix metallopeptidase 9)
- SMO (smoothened, frizzled class receptor)
- TXN (thioredoxin)
- TFAP4 (transcription factor AP-4)
- WFIKKN1 (WAP, follistatin/kazal, immunoglobulin, kunitz and netrin domain containing 1)
- ISL1 (ISL LIM homeobox 1)
- HAND1 (heart and neural crest derivatives expressed 1)
- DDIT3 (DNA damage inducible transcript 3)
- MDFI (MyoD family inhibitor)
- CSNK2B (casein kinase 2 beta)
- HEY2 (hes related family bHLH transcription factor with YRPW motif 2)
- SIRT2 (sirtuin 2)
- SKI (SKI proto-oncogene)
